# MP_ABNORMAL_BLOOD_PRESSURE_REGULATION

Organism: Mus musculus
Source: MSigDB 2026.2.Mm, Mammalian Phenotype Ontology

any anomaly in the process that modulates the force with which blood travels through the circulatory system, which is controlled by a balance of processes that increase pressure and decrease pressure

Members (11):
- Acvrl1 (activin A receptor, type II-like 1)
- Asb4 (ankyrin repeat and SOCS box-containing 4)
- Bmal1 (basic helix-loop-helix ARNT like 1)
- Cd36 (CD36 molecule)
- Clock (clock circadian regulator)
- F2r (coagulation factor II thrombin receptor)
- Klf3 (Kruppel-like transcription factor 3 (basic))
- Mir204 (microRNA 204)
- Pdlim5 (PDZ and LIM domain 5)
- Ptgs1 (prostaglandin-endoperoxide synthase 1)
- Tph2 (tryptophan hydroxylase 2)

Exact source: MP:0010695
